Organism: Homo sapiens
Source: Harmonizome
Proteins participating in complexes by manual literature curation

COG5, COG6, COG7 (Ternary COG subcomplex)
IRAK1, IRAK3 (IRAK1-IRAK3 complex)
RB1, TRIM27 (TRIM27-RB1 complex)
NRSN1, TMED10 (TMP21-P24 complex)
CAV1, NOS3 (eNOS-CAV1 complex)
E2F4, E2F5, RBL1, SMAD3, SMAD4, TFDP1 (SMAD3/4-E2F4/5-p107-DP1 complex)
CCND2, CDK6 (CCND2-CDK6 complex)
MAML3, NOTCH3, RBPJ (MAML3-RBP-Jkappa-Notch3 complex; A protein complex that consists of the intracellular domain of Notch3 (ICN3), the DNA-binding transcription factor RBP-Jkappa, and the transcriptional coactivator Mastermind-like-3 (MAML3); the complex is involved in transcriptional activation in response to Notch-mediated signaling. (Gene Ontology, GO_0071181))
PARD6A, SMURF1 (Smurf1-Par6 complex)
EPO, EPOR (EPO-EPOR complex)
KIF5A, KLC1, KLC2 (nKHC-KLC1-KLC2 kinesin complex)
ITGB1, SLC7A8 (CD98-LAT2-ITGB1 complex)
GLE1, NUP155, NUP42 (GLE1-NUPL2-NUP155 complex)
CCND3, CDK4, CDK6, CDKN1A (CyclinD3-CDK4-CDK6-p21 complex)
MSH2, MSH3 (MSH2-MSH3 complex)
NRP1, PLXNA1 (PlexinA1-NRP1 complex)
CDK4, CDKN2C (p18-Cdk4 complex)
ITGAV, ITGB5 (ITGAV-ITGB5 complex)
TRADD, TRAF2 (TRAF2-TRADD complex)
PML, ZMYM2 (ZNF198-PML complex)
ACTB, CKB, DPYSL2, HSP90AB1 (Metallothionein-3 complex)
DNMT1, EHMT2 (DNMT1-G9a complex)
NRP1, PLXND1 (Nrp1-PlexinD1 complex)
ITK, LCP2 (ITK-SLP-76 complex, anti-TCR stimulated)
AXIN1, DVL1, FRAT1, GSK3B (Axin-Dvl-Gsk-Frat1 complex)
DAD1, DDOST, MAGT1, RPN1, RPN2, STT3A (Oligosaccharyltransferase complex (Stt3A variant))
CBLB, EGFR, SH3KBP1, UBB (Multiprotein complex (monoubiquitination))
DDX5, NONO, SFPQ, SNRPA (snRNP-free U1A (SF-A) complex)
ERCC1, ERCC4, XPA (XPA-ERCC1-ERCC4 complex; One of several protein complexes involved in nucleotide-excision repair; possesses DNA damage recognition and endodeoxynuclease activities. In S. cerevisiae, it is composed of Rad1p, Rad10p, and Rad14p; in human the subunits are ERCC4/XPF, ERCC1 and XPA, respectively. (Gene Ontology, GO_0000110))
NCOR1, SKI, SMAD4 (SMAD4-SKI-NCOR complex)

Collection: CORUM Protein Complexes
